# ceramide metabolic process

Organism: Macaca mulatta
Source: Gene Ontology annotations
Aspect: biological process
Evidence codes: IBA biological aspect of ancestor; IEA electronic annotation

The chemical reactions and pathways involving ceramides, any N-acylated sphingoid.

Genes annotated directly (1):
- A0A5F8AIJ6: involved in, IBA

Genes annotated directly: involved in, IEA (14):
ACER1, FUT7, ABCA12, ST6GALNAC6, A0A5F7ZJX0, PLPP3, CERT1, SGPL1, CLN8, ACER3, ACER2, SMPD2, PLPP1, TM9SF2

Genes annotated directly: involved in, IBA; IEA (5):
CERK, ORMDL1, ORMDL2, ORMDL3, PLA2G15

Further genes annotated to more specific terms (61):
- ST8SIA3 (ST8 alpha-N-acetyl-neuraminide alpha-2,8-sialyltransferase 3)
- ST3GAL1 (ST3 beta-galactoside alpha-2,3-sialyltransferase 1)
- B4GALNT1 (beta-1,4-N-acetyl-galactosaminyltransferase 1)
- CERS6 (ceramide synthase 6)
- TLCD3B (TLC domain containing 3B)
- GM2A (ganglioside GM2 activator)
- SPTLC3 (serine palmitoyltransferase long chain base subunit 3)
- GAL3ST1 (galactose-3-O-sulfotransferase 1)
- PNPLA1 (patatin like phospholipase domain containing 1)
- CEL (carboxyl ester lipase)
- SAMD8 (sterile alpha motif domain containing 8)
- B4GALT3 (beta-1,4-galactosyltransferase 3)
- SPTSSA (serine palmitoyltransferase small subunit A)
- KDSR (3-ketodihydrosphingosine reductase)
- SMPD1 (sphingomyelin phosphodiesterase 1)
- ST3GAL3 (ST3 beta-galactoside alpha-2,3-sialyltransferase 3)
- SGMS2 (sphingomyelin synthase 2)
- CYP4F22 (cytochrome P450 family 4 subfamily F member 22)
- SPTLC2 (serine palmitoyltransferase long chain base subunit 2)
- DEGS2 (delta 4-desaturase, sphingolipid 2)
- CERS3 (ceramide synthase 3)
- SGMS1 (sphingomyelin synthase 1)
- CERS4 (ceramide synthase 4)
- HEXB (hexosaminidase subunit beta)
- ST8SIA2 (ST8 alpha-N-acetyl-neuraminide alpha-2,8-sialyltransferase 2)
- UGCG (UDP-glucose ceramide glucosyltransferase)
- CERS2 (ceramide synthase 2)
- B3GALT1 (beta-1,3-galactosyltransferase 1)
- SPTLC1 (serine palmitoyltransferase long chain base subunit 1)
- HEXA (hexosaminidase subunit alpha)
- ST3GAL2 (ST3 beta-galactoside alpha-2,3-sialyltransferase 2)
- GALC (galactosylceramidase)
- CERS5 (ceramide synthase 5)
- B3GALT4 (beta-1,3-galactosyltransferase 4)
- CERS1 (ceramide synthase 1)
- FA2H (fatty acid 2-hydroxylase)
- NEU2 (neuraminidase 2)
- GLB1 (galactosidase beta 1)
- ALOXE3 (arachidonate lipoxygenase 3)
- NEU3 (neuraminidase 3)
- AGK (acylglycerol kinase)
- ASAH1 (N-acylsphingosine amidohydrolase 1)
- ST6GALNAC3 (ST6 N-acetylgalactosaminide alpha-2,6-sialyltransferase 3)
- NEU4 (neuraminidase 4)
- A0A5F8A7H3
- GBA1 (glucosylceramidase beta 1)
- UGT8 (UDP glycosyltransferase 8)
- NEU1 (neuraminidase 1)
- DEGS1 (delta 4-desaturase, sphingolipid 1)
- ALOX12B (arachidonate 12-lipoxygenase, 12R type)
- ST8SIA4 (ST8 alpha-N-acetyl-neuraminide alpha-2,8-sialyltransferase 4)
- ASAH2 (N-acylsphingosine amidohydrolase 2)
- SMPD4 (sphingomyelin phosphodiesterase 4)
- GBA3 (glucosylceramidase beta 3)
- GBA2 (glucosylceramidase beta 2)
- B4GALT5 (beta-1,4-galactosyltransferase 5)
- CLN6 (CLN6 transmembrane ER protein)
- B3GALT2 (beta-1,3-galactosyltransferase 2)
- ST6GALNAC5 (ST6 N-acetylgalactosaminide alpha-2,6-sialyltransferase 5)
- ST6GALNAC4 (ST6 N-acetylgalactosaminide alpha-2,6-sialyltransferase 4)
- B4GALT6 (beta-1,4-galactosyltransferase 6)

Identifier: GO:0006672
Synonyms: ceramide metabolism
Parent terms: is a sphingolipid metabolic process
Child terms with annotated genes: ganglioside metabolic process (24); glycosylceramide metabolic process (13); ceramide biosynthetic process (47); ceramide catabolic process (18)
